Organism: Homo sapiens
Source: ChEA3 tissue library, other lower GI
Content: genes co-expressed with the factor in samples of this tissue

Co-expressed genes (300):
ATP5F1EP1, TRAM1, RP11-402J7.2, PTGES3P1, PSAPL1, NAA50, SLC30A1, BET1P1, NCAPGP2, RP11-638I2.10, ARB2BP, ETNK1, KLRF2, AC087350.1, RP11-49I11.3, KCNH5, CMPK1, RIMKLB, RP11-758I14.3, RP5-828K20.1, CCR5, RRM2P3, P2RY10, CDC50A, TRGJP1,
AC074117.13, ACTR2, RP11-632K20.2, OR5K2, BMS1P16, RP11-485M7.1, GPR174, RP11-548K12.1, TMED5, MTND4LP13, RP11-573M3.3, ERO1A, CLEC12A, ANGPTL5, GYS2, GMFB, RP11-686D22.10, IL6ST, CLEC6A, PAIP1P1, RPL31P52, LIPI, RP11-365F18.6, NMD3P1, AC242988.1,
YWHAZ, MTND5P1, ADSS2, LARP7P2, EPGN, RP11-397J20.1, SNRPGP14, SPCS3, RP11-445O16.2, CP, VN1R83P, UHMK1, MOB1B, CYP3A51P, MTND4LP14, RP11-116B13.1, TRAT1, RAD23B, IPO7, AC105402.3, IKZF5, MTND3P10, RP11-1267H10.2, LARP1BP1, UBE2E1,
CD200R1, CDC42, PRKAA1, ELK4, VPS26A, INSIG2, PAQR3, RP11-155G14.5, SERPINB3, SYF2P2, AC093899.3, RP11-488L18.4, RP11-814E24.3, RP3-418A9.3, MTATP6P26, RP11-38C17.1, AC008694.2, OSTCP1, SINHCAF, AL138706.1, MYOZ2, RP11-346E8.1, SCOC, ZNF878, XXBAC-BCX360G3.2,
XXBAC-BPG554J19.2, COX6CP1, FCF1P1, C10orf88, RP1-39G22.4, DCD, RP4-800G7.3, CD164, SPPL2A, AC090954.5, TRIM60P18, ZNF965P, AC008746.5, RP11-129H15.1, IMPG1, HSPE1-MOB4, FRG2B, SYPL1, TMED7, PPTC7, FMR1, EIF1AX, CLDN12, MTND5P28, CNBD1,
PAX6, ARF6, UBE2K, AC069282.6, LYSMD3, PRPS1P2, RP11-496H15.2, SPMIP3, RP11-730B22.1, UFM1, TMEM167A, HIPK3, SUCNR1, TAF13, NDFIP1, AC005336.4, XXBAC-BPG541D20.6, PURB, C1DP5, LRRC39, LRRC70, HSPD1P10, UBL5P4, CD46, AC016831.5,
RP11-110I1.5, EOMES, TIGIT, VN1R81P, SETP20, CAPZA1, RP11-1365D11.1, AIRE, FAM199X, ZBTB6, ZMPSTE24, NUFIP2, RAB5A, TSPAN12, RP11-349G13.3, CTD-2331H12.5, NRAS, CH507-9B2.9, SNX10, TOMM70, TMEM245, DPY19L2P4, RP11-585F1.6, ELOCP19, CEPT1,
FCHO2, TBC1D15, EIF2S2P3, PPP1CB, CTAGE7P, CELF4, RANBP3L, ZNF770, RP11-265B8.5, PIK3R1, DDX6, SLC38A2, RP11-258C19.4, SPATA22, RP11-115N12.1, HSPE1P27, LIG4, TAS2R6P, ADGRE4P, AC087499.4, NAA30, MIS12, DEFB122, OCLM, FAM3C,
RANBP6, ZNF816-ZNF321P, CTD-2024I7.1, SMIM17, RP11-562I5.2, EIF4E3, FCF1P8, SAR1A, OOSP1P2, USP12, RP3-468K18.6, USP9YP21, CTC-360J11.4, CTD-2124B8.2, HS2ST1, CTD-3030D20.1, DDX3X, DCK, BBS10, RP11-1084J3.3, SMCO2, RAD1P2, HAUS1P1, RP4-785G19.2, UBXN4,
CCNJ, SUMO2P19, BX255923.2, ZXDB, RP11-728K20.1, DNAJC25-GNG10, GOLT1B, PMP2, SMIM13, C2orf66, RP11-242D8.2, ZBTB26, HNRNPA3, RP11-463D19.2, HNRNPH3, CAPZA2, PTP4A1, AP002530.2, KLRF1, TRUB1, HNRNPA3P12, AC011290.5, RP11-517P14.7, ZPLD1, FOXD4L5,
CTD-2062F14.2, ZNF670, PCMTD2, GTF2H2C_2, RP11-674E16.1, EIF4EP1, KLRC3, MTND6P21, GXYLT1P5, GJA1, C6orf120, AMY1B, LLNLF-18A12.1, TRGC1, RP11-562I5.1, MTND5P35, ADGRL4, TRMT13, EVI2B, YOD1, ASB17, RP11-255H23.5, RP11-603J24.9, RP11-411B10.8, HPGDS,
DNAJC6, BZW1, SOD2, SLC25A46, RP11-114F3.5, CLK1, MRPS36P4, UBE2D1, ATP5PBP5, MTCO3P43, RAP1B, ZRANB2, RPS3AP53, PP2D1, PRPF39, NXT2, RAB14, ADAM10, PRDM10, STAM2, RP1-7G5.5, SYNCRIP, OR7E26P, SNX16, RP11-569A2.2

Transcription factor: POU4F1 (POU class 4 homeobox 1)
